Organism: Homo sapiens
Source: TransmiR v3, ChIP-seq

Level 1: binding at a predicted promoter (17):
hsa-mir-4520-2, hsa-mir-7-3, hsa-mir-12136, hsa-mir-30b, hsa-mir-6775, hsa-mir-4485, hsa-mir-5192, hsa-mir-6787, hsa-mir-1302-3, hsa-mir-4793, hsa-mir-26a-1, hsa-mir-548f-3, hsa-mir-3128, hsa-mir-30d, hsa-mir-626, hsa-mir-3680-1, hsa-mir-5093

Level 2: binding at a promoter supported by high-throughput data (27):
- hsa-mir-1278
- hsa-mir-2277
- hsa-mir-2909
- hsa-mir-30c-1
- hsa-mir-30e
- hsa-mir-3157
- hsa-mir-324
- hsa-mir-3651
- hsa-mir-4438
- hsa-mir-4503
- hsa-mir-4642
- hsa-mir-4707
- hsa-mir-4771-2
- hsa-mir-4774
- hsa-mir-4782
- hsa-mir-5000
- hsa-mir-5001
- hsa-mir-5009
- hsa-mir-5089
- hsa-mir-5094
- hsa-mir-567
- hsa-mir-6070
- hsa-mir-612
- hsa-mir-6512
- hsa-mir-6866
- hsa-mir-762
- hsa-mir-877

Transcription factor: ZBTB4 (zinc finger and BTB domain containing 4)
